Organism: Dictyostelium discoideum
Source: Gene Ontology annotations
Aspect: biological process
Evidence codes: IBA biological aspect of ancestor; IEA electronic annotation; IEP expression pattern; IGI genetic interaction; IMP mutant phenotype; ISS sequence or structural similarity

Genes annotated directly (23):
- acbA (acyl-CoA binding protein): acts upstream of or within, IMP PMID:17878305
- atg8 (autophagy protein 8): acts upstream of or within, IMP PMID:17878305
- csbA (contact site B protein): acts upstream of or within, IGI with csbB PMID:17878305; IGI with csbC PMID:17878305
- csbB (contact site B protein): acts upstream of or within, IGI with csbA PMID:17878305; IGI with csbC PMID:17878305
- csbC (contact site B protein): acts upstream of or within, IGI with csbA PMID:17878305; IGI with csbC PMID:17878305
- DDB_G0268216 (hypothetical protein): acts upstream of or within, IMP PMID:19763158
- DDB_G0274841 (hypothetical protein): acts upstream of or within, IMP PMID:19763158
- DDB_G0279669 (hypothetical protein): acts upstream of or within, IMP PMID:19763158
- DDB_G0284253 (hypothetical protein): acts upstream of or within, IMP PMID:29877566
- DDB_G0284731 (hypothetical protein): involved in, IEA; IBA
- DDB_G0291199 (hypothetical protein): acts upstream of or within, IMP PMID:19763158 | involved in, IBA
- DDB_G0292744 (hypothetical protein): acts upstream of or within, IMP PMID:19763158
- DDB_G0293476 (hypothetical protein): acts upstream of or within, IMP PMID:19763158 | involved in, IBA
- dnapkcs (DNA-dependent protein kinase subunit): involved in, IMP PMID:18367554
- ercc4 (DNA excision repair protein 4): acts upstream of or within, IMP PMID:19763158
- ku80 (ATP-dependent DNA helicase): acts upstream of or within, IMP PMID:16243037; IMP PMID:18367554
- nola4 (DKCLD domain-containing protein): acts upstream of or within, IMP PMID:31717312
- polZ (DNA polymerase zeta catalytic subunit): acts upstream of or within, IMP PMID:19763158 | involved in, IEA
- repB (transcription factor IIH subunit): acts upstream of or within, IEP PMID:9649625; IEP PMID:9765592
- repD (transcription factor IIH component): acts upstream of or within, IEP PMID:9649625 | involved in, IEA
- repE (UV-damaged DNA binding protein1): acts upstream of or within, IEP PMID:9649625
- smlA (hypothetical protein): acts upstream of or within, IMP PMID:17878305
- xrcc4 (hypothetical protein): acts upstream of or within, ISS PMID:16112620

Genes annotated directly: involved in, IBA (16):
casK, culD, DDB_G0269816, DDB_G0271732, DDB_G0272690, DDB_G0277047, DDB_G0280895, DDB_G0283927, DDB_G0284689, DDB_G0286481, DDB_G0287171, nek3, sir2D, smkA, uae1, ybl1

Genes annotated directly: involved in, IEA (8):
- adprt2 (NAD+ ADP-ribosyltransferase)
- BRIP1 (DEAD/DEAH box helicase)
- DDB_G0274195 (hypothetical protein)
- DDB_G0285205 (CHR group protein)
- DDB_G0293300 (hypothetical protein)
- ino80 (CHR group protein)
- pms1 (MutL DNA mismatch repair protein)
- rad18 (C3HC4-type zinc finger-containing protein)

Genes annotated directly: acts upstream of or within, ISS (5):
- fhkA (FHA domain-containing protein)
- fhkC (FHA domain-containing protein)
- fhkD (FHA domain-containing protein)
- fhkE (FHA domain-containing protein)
- xrcc3 (AAA ATPase domain-containing protein)

Further genes annotated to more specific terms (195):
DDB_G0268430, apeA, rad6, DDB_G0277185, DDB_G0288747, msh5, hus1, DDB_G0282747, DDB_G0274075, uglB, exdl2B, DDB_G0272384, DDB_G0279107, DDB_G0275905, DDB_G0268288, helE, pcna, cak1-1, ercc6, apnA, DDB_G0282695, msh6, mnat1, DDB_G0285657, DDB_G0293414,
DDB_G0267820, DDB_G0273139, cdc45, rfc4, DDB_G0271088, DDB_G0281991, DDB_G0284227, gtf2h5, xrcc2, cak1-2, DDB_G0287071, DDB_G0269072, MYH, DDB_G0282299, rad9, ercc8, polD1, mcm2, ifkB, rfc2, PNKP, mip1-2, DDB_G0284507, DDB_G0273125, rad4,
mre11, DDB_G0283749, DDB_G0287103, DDB_G0268092, DDB_G0267556, ppp4C, mcm6, lig4, rad54, DDB_G0284175, DDB_G0291872, DDB_G0293866, rnaseh2a, DDB_G0284015, rfc3, gtf2h4, magA, rfc1, DDB_G0284387, DDB_G0276977, mtmr15, msh1, DDB_G0269080, DDB_G0272158, mcm4,
DDB_G0274275, mip1-1, ube2v, mcm5, rad1, DDB_G0283733, DDB_G0279231, DDB_G0287069, DDB_G0272082, DDB_G0281151, DDB_G0274351, DDB_G0285287, polA1, blm, rad17, DDB_G0284139, DDB_G0273611, DDB_G0269744, adprt3, DDB_G0279589, DDB_G0283099, MTH, DDB_G0294609, DDB_G0270428, rfc5,
DDB_G0269406, DDB_G0287633, mgm101, DDB_G0294290, mlh3, arpG, tra1, DDB_G0276873, DDB_G0295789, wrn, adprt1A, DDB_G0293212, DDB_G0274901, adprt4, msh4, DDB_G0272839, gtf2h3, ifkC, exo1, DDB_G0289141, DDB_G0287149, polD2, DDB_G0288873, smc5, DDB_G0276867,
ddx1, lig3, rpb9, DDB_G0279223, abcH3, PFP1, uglA, pan2, rad54b, cut5, gtf2h2, polB, mgmt, ube2n, DDB_G0278367, DDB_G0269486, DDB_G0283189, polA, xrcc1, mcm9, DDB_G0282679, apnB, ogg1, adprt1B, DDB_G0274965,
DG1080, DDB_G0293624, mus81, mlh1, DDB_G0273869, DDB_G0282115, mcm7, smc6, fhkB, gins4, dotA, DDB_G0291466, rad50, mcm3, rfa1, repG, gins2, gtf2h1, msh3, recA, DDB_G0295759, exdl2A, DDB_G0279021, mcm8, DDB_G0283337,
DDB_G0277705, DDB_G0290275, dclre1, DDB_G0286539, DDB_G0282151, DDB_G0276689, msh2, lig1, pif1, DDB_G0284785, DDB_G0277533, DDB_G0269692, rcbA, DDB_G0267904, DDB_G0273053, top3, ku70, atr1, ercc1, DDB_G0289341

GO term: DNA damage response
Any process that results in a change in state or activity of a cell (in terms of movement, secretion, enzyme production, gene expression, etc.) as a result of a stimulus indicating damage to its DNA from environmental insults or errors during metabolism.
Identifier: GO:0006974
Synonyms: cellular DNA damage response; cellular response to DNA damage stimulus; response to genotoxic stress
Parent terms: is a cellular response to stress
Child terms with annotated genes: DNA repair (204); DNA damage tolerance (11); signal transduction in response to DNA damage (26); DNA repair-dependent chromatin remodeling (1)
